Organism: Rattus norvegicus
Source: NCI-Nature Pathway Interaction Database, Enrichment Map gene sets
Note: members projected from human orthologs

Genes (39):
- Arhgdia (Rho GDP dissociation inhibitor alpha)
- Arhgef1 (Rho guanine nucleotide exchange factor 1)
- Arrb1 (arrestin, beta 1)
- Dnm1 (dynamin 1)
- Dnm2 (dynamin 2)
- F2 (coagulation factor II, thrombin)
- F2r (coagulation factor II (thrombin) receptor)
- F2rl2 (coagulation factor II (thrombin) receptor-like 2)
- Gna11 (G protein subunit alpha 11)
- Gna12 (G protein subunit alpha 12)
- Gna13 (G protein subunit alpha 13)
- Gna14 (G protein subunit alpha 14)
- Gna15 (G protein subunit alpha 15)
- Gnai1 (G protein subunit alpha i1)
- Gnai2 (G protein subunit alpha i2)
- Gnai3 (G protein subunit alpha i3)
- Gnao1 (G protein subunit alpha o1)
- Gnaq (G protein subunit alpha q)
- Gnaz (G protein subunit alpha z)
- Gnb1 (G protein subunit beta 1)
- Grk3 (G protein-coupled receptor kinase 3)
- Myl2 (myosin light chain 2)
- Nos3 (nitric oxide synthase 3)
- Pik3r1 (phosphoinositide-3-kinase regulatory subunit 1)
- Pkn1 (protein kinase N1)
- Plcb1 (phospholipase C beta 1)
- Plcb2 (phospholipase C, beta 2)
- Plcb3 (phospholipase C beta 3)
- Prkca (protein kinase C, alpha)
- Prkcb (protein kinase C, beta)
- Prkcd (protein kinase C, delta)
- Prkcg (protein kinase C, gamma)
- Rhoa (ras homolog family member A)
- Rock2 (Rho-associated coiled-coil containing protein kinase 2)
- Snx1 (sorting nexin 1)
- Snx2 (sorting nexin 2)
- Trpc6 (transient receptor potential cation channel, subfamily C, member 6)
- Vasp (vasodilator-stimulated phosphoprotein)
- Zyx (zyxin)

Pathway: PAR1-mediated thrombin signaling events
